GO term: regulation of endosomal vesicle fusion
Species: Macaca mulatta
Database: Gene Ontology annotations
Description: Any process that modulates the frequency, rate or extent of endosomal vesicle fusion.
Identifier: GO:1905364
Synonyms: regulation of endosome vesicle fusion
Parent terms: is a regulation of vesicle fusion
Regulates: regulates endosomal vesicle fusion
Aspect: biological process
Evidence codes: IEA electronic annotation

Genes annotated directly (1):
- SPHK1 (sphingosine kinase 1): involved in, IEA
